Set: BL1425 (FOXO1)
Species: Homo sapiens
Database: Harmonizome dataset NURSA Protein Complexes
Set type: protein complex
Association: protein-protein complex associations by identification of protein in complex recovered using IP-MS
Measurement: protein complex by immuno-precipitation followed by mass spectrometry

Genes (264):
ACP6, ACTBL2, ACTG2, ACTL6A, AHCTF1, AHNAK, AKIRIN2, ALYREF, ANLN, API5, ARFGAP2, ARHGEF2, ARPIN, ATP1A4, CAPZB, CBS, CCAR2, CCT2, CCT3, CCT4, CCT7, CDC25C, CDC42EP4, CEP290, CEP350,
CHD8, CHD9, CHTF18, CKAP5, CLASP1, CLASP2, CNOT1, CNOT7, COPA, COQ6, CSTF3, CTIF, CTNND1, CUL9, CYP27A1, DDIT4, DDX17, DDX19A, DDX39A, DDX3Y, DDX46, DDX5, DDX56, DEK, DIAPH3,
DNM2, DSP, DTWD2, DUSP6, E2F8, EEF1A1, EEF1A2, EFTUD2, EIF4A2, EIF4A3, EIF4G1, ELF2, ESYT1, EXO1, FIBCD1, FOXO1, FUBP3, GATAD2A, GATAD2B, GCLM, GCN1, GRB10, GTF2I, GTF2IRD1, GTF2IRD2B,
HCFC1, HDAC1, HDLBP, HELLS, HLTF, HNRNPA0, HNRNPK, HNRNPLL, HNRNPM, HNRNPU, HSP90AA1, HSP90AB1, HSPA1B, HSPA1L, HSPA2, HSPA5, HSPA6, HSPA8, HSPB1, IFI16, IPO9, IQGAP1, KDM1A, KHSRP, KIF11,
KIF14, KIF22, KIF23, KIF2C, KIFC1, KLF16, KNSTRN, KPNB1, LGALS9B, LMNA, LONP1, LRRC1, LRRC37A, LRRC40, LY9, MAD1L1, MAGEA1, MAP2K7, MAST4, MATR3, MBD2, MDC1, MED30, MKI67, MLH1,
MOB1A, MSH2, MSH6, MTA2, MTA3, MYBBP1A, NCAPG, NDRG1, NDUFV1, NELFA, NELFB, NELFCD, NFATC2IP, NIBAN2, NOLC1, NRF1, NSUN2, NUMA1, NUP153, NUP160, NUSAP1, OR14C36, PARP1, PARP4, PATL1,
PCBP1, PCBP2, PDCD10, PDXDC1, PFKP, PHF8, PKD1, PKDREJ, PLEKHA5, PML, POLDIP3, POLR1C, PPP2R3C, PRDX1, PRDX6, PRKAA1, PRPF40A, PSMA2, PSMA3, PSMA4, PSMA6, PSMA7, PSMB1, PSMB2, PSMB3,
PSMB4, PSMB5, PSMC6, PTBP1, PTBP2, PTPRJ, PUF60, QKI, RACGAP1, RANGAP1, RBBP4, RBM39, RCN1, RFC1, RFC3, RFC4, RFC5, RFX3, RIF1, RNF111, RPA1, RPL24, RPL7, RPRD2, RPS6KA4,
RUVBL1, RUVBL2, RXRB, S100A7, S100A8, S100A9, SCAF8, SCRIB, SEPTIN2, SEPTIN6, SEPTIN7, SEPTIN8, SEPTIN9, SIGLEC8, SLC46A3, SLC9A2, SLTM, SMARCA4, SMARCA5, SMARCB1, SMARCC2, SMC1A, SMC4, SNRNP200, SNRPA1,
SPAG5, SRRM2, SYMPK, SYNE1, TAF6, TAF9, TANC1, TARDBP, TMPO, TOP2A, TPD52L2, TRAPPC5, TRIM28, TRIM33, TRIML1, TRIP11, TRIP13, TTK, TUBA1C, TUBA3E, TUBA4A, TUBB, TUBB2A, TUBB3, TUBB4B,
TUBB6, VASH1, VGLL4, VPS52, VPS53, WAC, WDR48, WEE1, WRNIP1, WTAP, XPO4, XRCC5, ZC3H11A, ZNF395
